Experiment (factor, cell type, genome): STAT5A GM12878 HG19
Species: Homo sapiens
Database: ChEA3, ENCODE ChIP-seq library
Content: genes bound by the factor in one ENCODE ChIP-seq experiment

Putative targets (1232):
AAAS, AAGAB, AARS2, ABCA17P, ABCD4, ABHD12, ABHD5, ABT1, ACAD10, ACIN1, ACKR3, ACOT8, ACOX1, ACP2, ACSF3, ACSL3, ADAM22, ADGRG5, ADSL, AFF3, AFG1L, AFG2A, AFG2B, AGER, AGFG1,
AGFG2, AGO3, AIMP2, AKAP8L, AKIRIN2, ALG1, ALG10B, ALG13, ALKBH1, ALKBH2, ALKBH5, AMDHD2, ANGPTL6, ANKFY1, ANKRD13C, ANKRD13C-DT, ANKRD40, ANKRD49, ANTKMT, AP1B1, AP2B1, APBA3, APBB3, APEH, API5,
APOL1, APOLD1, APOM, APTX, AQR, AREL1, ARFIP2, ARGLU1, ARID2, ARL1, ARL6IP1, ARL8B, ARMC1, ARMC10, ASB6, ASH2L, ATAD2, ATF2, ATG2A, ATG4B, ATG4C, ATN1, ATP2C1, ATP6V1C1, ATP6V1G2,
ATR, AZIN1, B4GALT7, B9D2, BAG4, BATF, BBS1, BBS10, BBS5, BCAT2, BCCIP, BCL2L2, BCL2L2-PABPN1, BCL6, BCS1L, BDNF-AS, BEND3, BFAR, BIRC6, BLCAP, BLOC1S6, BMS1P4, BPNT1, BRD8, BRF2,
BSCL2, BTF3, BUB1B, BUD13, BUD31, C1D, C1QBP, C1R, C2CD3, CA11, CACYBP, CALCOCO1, CALCOCO2, CALM2, CAMTA2, CAPRIN1, CARD8-AS1, CASC3, CCDC117, CCDC121, CCDC152, CCDC43, CCDC57, CCDC7, CCDC77,
CCDC85B, CCDC86, CCL5, CCNB2, CCR1, CCT5, CCT8, CD37, CD52, CD69, CD80, CDC16, CDC37L1, CDC6, CDC7, CDCA7L, CDIPT, CDK11A, CDK11B, CDK5RAP1, CDK5RAP2, CDK5RAP3, CDK9, CDKL3, CEND1,
CENPE, CENPU, CENPW, CEP120, CEP135, CEP295, CEP41, CFAP57, CHD4, CHD8, CIAO3, CILK1, CINP, CLCN3, CLEC2D, CLEC7A, CLN3, CLNS1A, CLPX, CMC1, CNIH1, CNPY4, CNR2, CNTD1, COA3,
COA4, COA8, COG2, COG8, COIL, COMMD1, COMMD2, COMMD6, COMTD1, COPS2, COPS4, COPS7B, COPS9, CORO1B, COX11, COX16, COX5A, COX7A2L, CPEB2, CPOX, CPSF1, CPSF2, CPSF4, CREBL2, CRLF2,
CRLS1, CSF1, CSPP1, CSTF2T, CSTF3, CTNNB1, CTNND1, CUL2, CUL4A, CWC25, CWF19L2, CXCR3, CXXC4, CYB561D1, CYB5B, CYB5R4, CYCS, CYP51A1, DAGLB, DAZAP2, DBF4B, DCAF6, DCAF8, DCDC1, DCLRE1B,
DCP1A, DCTN5, DCTN6, DDX18, DDX19A, DDX19B, DDX20, DDX39A, DDX41, DDX46, DDX47, DDX51, DDX54, DDX59, DEF8, DENR, DERL3, DFFA, DGAT1, DHODH, DHRS13, DHX29, DHX33, DHX40, DIMT1,
DLST, DMAP1, DNA2, DNAAF10, DNAJC11, DNAJC18, DNAJC24, DNAJC27, DNAJC27-AS1, DNAJC4, DNAJC9, DNASE2, DNLZ, DNMT3A, DPH5, DPM3, DPP9, DPY30, DR1, DRAM2, DRAP1, DRC8, DRG2, DSTYK, DTWD1,
DUS1L, DUS2, DUT, DYNC2I2, E2F6, ECHDC2, ECI1, EDC3, EEF1AKMT2, EEF2K, EEFSEC, EFCAB7, EFHC1, EID1, EIF1AD, EIF2A, EIF2B1, EIF2S1, EIF3E, EIF3G, EIF3M, EIF4E2, EIF5A, EIF6, ELOVL6,
ELP2, ELP3, EMC1, EMC2, EMC3, EMC4, EMC6, ENTREP3, EPM2A, EPN1, ERAP1, ERCC1, ERCC3, ERCC5, ERLEC1, ERLIN1, ESF1, ETNK1, EWSR1, EXD2, EXD3, EXOC2, EXOSC1, EXOSC6, EZR,
FADS1, FAF1, FAHD1, FAM131A, FAM43A, FAM8A1, FAN1, FANCD2, FARS2, FARSA, FARSB, FASTKD4, FAU, FBN1, FBXL13, FBXO31, FBXO34, FBXO38, FBXW7, FBXW9, FCF1, FCRLA, FDX2, FDXACB1, FEN1,
FGF9, FIBP, FITM2, FKTN, FRA10AC1, FUZ, FYRD1, G6PC3, GART, GATAD1, GATB, GATC, GBP4, GCC2, GCLC, GDAP2, GEMIN7, GFER, GFM1, GFM2, GFUS, GGA1, GGA2, GGCX, GHRL,
GIN1, GLB1L, GLIPR1L2, GLMN, GLOD4, GLYCTK, GNAI3, GNB2, GNG5, GNGT2, GNPAT, GOLGA5, GOSR1, GOSR2, GOT2, GPAA1, GPALPP1, GPATCH3, GPATCH4, GPER1, GRPEL2, GSS, GSTA4, GSTT1, GTF2A2,
GTF2B, GTF2H1, GTF3C6, GTPBP4, H1-10, H1-10-AS1, H2AC11, H2AC25, H2AC7, H2BC18, H2BC8, H3C4, H4C8, H6PD, HADHA, HADHB, HAGH, HARS1, HARS2, HAUS4, HAUS8, HAX1, HCFC2, HDAC1, HDAC2,
HDAC8, HEATR5A, HELQ, HEXA, HIBCH, HIF1AN, HIGD2A, HILPDA, HLA-H, HMG20A, HMGXB3, HMGXB4, HMOX2, HNRNPA1L2, HNRNPAB, HOOK2, HPS5, HS1BP3, HSCB, HSD17B11, HSH2D, HSP90AB1, HYCC2, IER2, IFI16,
IFIT5, IFRD2, IFT38, IFT56, IFT80, IGHMBP2, IL10RB, IL2RB, IL4I1, IL6R, IMMP1L, ING4, INO80B, INO80B-WBP1, INPP5E, INPP5K, INTS1, INTS10, INTS5, IPO4, IPPK, IRAG2, ISCA2, ITFG1, ITGB3BP,
ITPA, JAK3, JMJD4, JPX, JRK, KAT2A, KAT6B, KAT8, KBTBD4, KBTBD7, KCTD5, KDM1A, KDM4C, KHDC4, KIAA0586, KIAA1143, KIF15, KIF20A, KIF20B, KLHL12, KLHL20, KLHL6, KRR1, KSR1, KXD1,
LAMTOR3, LARP4, LARS1, LAS1L, LBH, LEMD2, LIN7C, LINC00467, LIPT1, LLPH, LMNB1, LMTK2, LRPPRC, LRRC40, LRRC49, LRRFIP2, LRRIQ3, LSM7, LSR, LTV1, LY9, LYSMD1, MAGOHB, MAML2, MAN2C1,
MAP1LC3B2, MAPK6, MAPKBP1, MARCHF8, MAT2A, MBD5, MCAT, MCCC1, MCEE, MCM10, MCOLN1, MDH2, MDN1, MED17, MED18, MED22, MED23, MED28, MED4, MED6, MED7, MEF2A, MELK, METAP2, METTL18,
METTL4, METTL5, METTL6, MFAP1, MGRN1, MICOS10, MIDN, MIPEP, MIR1538, MIR3124, MIR3175, MIR330, MIR3928, MIR4322, MIR4437, MIR4751, MIR564, MIR611, MIS18BP1, MITD1, MKNK1, MKRN2, MLF2, MLLT3, MMACHC,
MNAT1, MOV10, MPHOSPH10, MPI, MPV17, MRE11, MRM3, MRPL11, MRPL12, MRPL16, MRPL20, MRPL21, MRPL24, MRPL30, MRPL32, MRPL33, MRPL38, MRPL39, MRPL44, MRPL46, MRPL49, MRPL55, MRPL58, MRPL9, MRPS10,
MRPS11, MRPS16, MRPS18C, MRPS2, MRPS23, MRPS27, MRPS28, MRPS31, MRPS33, MRPS5, MRPS7, MRTO4, MS4A1, MSH2, MSH6, MTERF1, MTIF2, MTMR2, MTMR9, MTREX, MTRF1, MYH9, MYL12B, MZB1, MZT2B,
N4BP2L1, NAA38, NAGPA, NAXD, NBAS, NCAPG2, NCAPH2, NCSTN, NDC80, NDUFA2, NDUFA5, NDUFA7, NDUFA9, NDUFAB1, NDUFAF1, NDUFAF4, NDUFB1, NDUFB8, NDUFS3, NDUFV1, NECAP1, NEK10, NEK9, NEU3, NFKBIL1,
NFX1, NFXL1, NHLRC2, NHLRC3, NIBAN3, NIF3L1, NKAP, NKG7, NLE1, NLRX1, NOAZFP, NOC3L, NOC4L, NOL10, NOL7, NOL8, NOL9, NOLC1, NOP10, NOP2, NOP53, NOP56, NOSIP, NPRL2, NPRL3,
NQO1, NR1H2, NSA2, NSL1, NSMCE1, NSMCE4A, NSRP1, NSUN5, NSUN6, NUBP1, NUDT17, NUDT5, NUDT6, NUDT9, NUF2, NUFIP1, NUP107, NUP153, NUP214, NUP85, NXF1, OAS2, OGFOD2, OGFR, OGG1,
OGT, OPA1, OR2L13, OSBPL7, OSR2, OTUD3, OTUD7B, P2RY8, P4HTM, PA2G4, PAAF1, PABPC4, PAF1, PAFAH1B2, PAFAH1B3, PAFAH2, PALB2, PAN2, PARL, PARP10, PARP14, PARP16, PCCB, PCDHGA11, PCID2,
PCYT1A, PDCD1LG2, PDE12, PDE1B, PDSS2, PDZD9, PET117, PEX16, PEX26, PEX3, PEX6, PFDN4, PFDN5, PGBD2, PGBD4, PGS1, PHF21A, PIGC, PIGL, PIGT, PIGY, PIH1D2, PIP5K1A, PKIA, PKN3,
PLEK, PMF1, PMF1-BGLAP, PMS2P4, PMVK, PNN, PNRC2, POLDIP2, POLE, POLE4, POLQ, POLR1F, POLR1H, POLR2A, POLR2B, POLR2C, POLR2H, POLR2J4, POLR2K, POLR2L, POLR2M, POLR3A, POLR3C, POLR3F, POMP,
POP4, POP7, PPIH, PPP1CC, PPP1R12B, PPP1R8, PPP2CB, PPP2R5A, PQBP1, PRCC, PRDX2, PRIM1, PRKCSH, PRORSD1P, PROSER1, PRPF18, PRPSAP1, PRUNE1, PSMA3, PSMA6, PSMB6, PSMB7, PSMC5, PSMD5, PSMD6,
PSME2, PSMG3-AS1, PSMG4, PTCD1, PTDSS2, PTGR2, PTK2B, PTPN22, PTPN4, PTPRC, PTS, PUM3, PWP1, PWWP2A, PYGO2, QRSL1, QTRT1, R3HCC1, RAD23B, RAD51C, RAD51D, RAD52, RAF1, RANBP2, RANBP6,
RANGAP1, RANGRF, RARS1, RB1CC1, RBAK, RBBP5, RBM25, RBM26-AS1, RBM28, RBM39, RBM45, RBM8A, RELT, REPS1, RFC1, RFT1, RFXANK, RGL2, RGS5, RHBDD3, RINT1, RIT1, RLF, RNASE6, RNASEK,
RNF185, RNF19A, RNF207, RNF216, RNF216P1, RNF25, RNF4, RNF41, RNPC3, RNU11, RPAP2, RPAP3, RPF1, RPF2, RPL14, RPL21, RPL21P28, RPL26L1, RPL32, RPL36AL, RPL7A, RPLP1, RPPH1, RPS15, RPS16,
RPS2, RPS20, RPS25, RPS26, RPS27, RPS28, RPS6, RPS6KB1, RPS6KB2, RPS7, RPTOR, RPUSD4, RRAGA, RRM1, RRN3, RRP15, RRP7BP, RRS1, RSBN1, RSRC1, RSRC2, RUNX3, RWDD2B, SAAL1, SACK1D,
SAP30BP, SASS6, SCNM1, SCO1, SDAD1, SDC1, SDHAF1, SDHC, SEC13, SEC22B, SEC23IP, SEC31A, SECISBP2, SECISBP2L, SEMA6A, SEPTIN11, SERINC1, SETD4, SETMAR, SFPQ, SFXN5, SGF29, SGSM3, SIRT2, SIRT4,
SIRT6, SIVA1, SKA3, SLAMF7, SLC10A7, SLC25A4, SLC25A44, SLC30A6, SLC33A1, SLC35B3, SLC38A10, SLC39A9, SLC50A1, SLC5A3, SLC60A2, SLC6A6, SLC9B1, SLFN11, SLIRP, SLTM, SMARCE1, SMC4, SMG7-AS1, SMG8, SNF8,
SNORA64, SNORD60, SNRPB2, SNW1, SNX1, SOD1, SPAG8, SPCS2, SPHK2, SPIB, SPPL2B, SPRYD4, SPTLC1, SQOR, SREK1IP1, SRP19, SRRM3, SRSF1, SRSF11, SRSF4, SS18, SSBP1, SSBP2, SSR3, SSRP1,
ST3GAL1, STAT1, STIP1, STK16, STOML1, STOML2, STRADA, STRIP1, STX18-AS1, STXBP4, STYK1, STYXL1, SUGT1, SUMF2, SUOX, SUPT5H, SYCE2, SYNRG, TACO1, TAF11, TAF13, TAF15, TAF2, TAF4B, TANK,
TARS2, TATDN3, TBC1D13, TBC1D19, TBCB, TBCD, TBP, TCEA1, TCF25, TDG, TDRD7, TECPR2, TEP1, TERF2, TFAM, TFB1M, TFIP11, THADA, THAP2, THAP7, THG1L, THSD1P1, THUMPD1, THUMPD3, TICAM2,
TIMM10B, TIMM17A, TIMM22, TIMM9, TIMMDC1, TIPARP, TLE3, TMCO1, TMED10, TMEM123, TMEM126A, TMEM128, TMEM138, TMEM14B, TMEM168, TMEM170A, TMEM18, TMEM185B, TMEM216, TMEM25, TMEM277P, TMEM33, TMEM42, TMEM62, TMEM63A,
TMEM87A, TMEM9B, TMT1A, TNFRSF13B, TNFRSF17, TNFRSF8, TNKS2, TOMM22, TOMM70, TOP3B, TOX4, TPGS1, TPK1, TPRKB, TRA2A, TRAF6, TRAPPC5, TRIAP1, TRIB1, TRIM4, TRIM59, TRIP11, TRIP4, TRMT1, TRMT10C,
TSC1, TSC22D4, TSEN15, TSFM, TSG101, TSHZ1, TSLIG3C, TSNAXIP1, TTC1, TTC17, TTC31, TTC4, TTC5, TUBB4B, TUFM, TYK2, TYW2, U2SURP, UBA1, UBA52, UBA6, UBA6-DT, UBAP1, UBE2D4, UBE2L6,
UBE2V2, UBE2Z, UBE4B, UBTF, UBXN1, UBXN8, UCHL5, UCKL1, UEVLD, UGDH, UIMC1, ULK3, UNC45A, UNC50, UQCRQ, URGCP, URM1, USP16, USP21, USP30, USP38, USP39, USPL1, UTP18, UTP6,
VCPKMT, VPS11, VPS36, VPS37B, VPS50, VTA1, VTI1A, VTRNA1-2, VTRNA1-3, VWA8, WAS, WBP2NL, WDPCP, WDR20, WDR3, WDR31, WDR4, WDR55, WDR7, WWTR1-AS1, XRN2, XRRA1, YIPF2, YWHAZ, ZBED11,
ZBED8L, ZBTB17, ZBTB26, ZBTB3, ZBTB40, ZBTB43, ZC3H13, ZC3H3, ZC3H6, ZC3H7B, ZC3HAV1, ZC3HAV1L, ZC3HC1, ZCCHC4, ZCCHC8, ZCCHC9, ZDHHC4, ZFP1, ZFPL1, ZKSCAN1, ZKSCAN3, ZKSCAN4, ZKSCAN8, ZMAT2, ZMAT3,
ZMPSTE24, ZNF107, ZNF121, ZNF140, ZNF142, ZNF148, ZNF17, ZNF197, ZNF251, ZNF26, ZNF266, ZNF271P, ZNF282, ZNF3, ZNF333, ZNF35, ZNF350, ZNF397, ZNF408, ZNF420, ZNF461, ZNF484, ZNF490, ZNF500, ZNF512,
ZNF527, ZNF546, ZNF552, ZNF554, ZNF562, ZNF569, ZNF593, ZNF605, ZNF613, ZNF614, ZNF621, ZNF622, ZNF639, ZNF653, ZNF740, ZNF76, ZNF764, ZNF767P, ZNF770, ZNF776, ZNF778, ZNF780B, ZNF785, ZNF791, ZNF8,
ZNF839, ZNF875, ZNF91, ZSCAN12, ZSCAN16, ZSCAN21, ZSCAN30
